# PcG protein complex

Organism: Bos taurus
Source: Gene Ontology annotations
Aspect: cellular component
Evidence codes: IBA biological aspect of ancestor; IEA electronic annotation; ISS sequence or structural similarity

A chromatin-associated multiprotein complex containing Polycomb Group proteins. In Drosophila, Polycomb group proteins are involved in the long-term maintenance of gene repression, and PcG protein complexes associate with Polycomb group response elements (PREs) in target genes to regulate higher-order chromatin structure.

Genes annotated directly (8):
- CSNK2A1 (casein kinase 2 alpha 1): colocalizes with, ISS
- BMI1 (BMI1 proto-oncogene, polycomb ring finger): part of, ISS; IEA
- CBX7 (chromobox 7): part of, IBA; IEA
- CSNK2B (casein kinase 2 beta): colocalizes with, IEA; ISS
- CSNK2A2 (casein kinase 2 alpha 2): colocalizes with, IEA
- PCGF3 (polycomb group ring finger 3): part of, ISS; IEA
- PCGF1 (polycomb group ring finger 1): part of, IEA; ISS
- PCGF5 (polycomb group ring finger 5): part of, ISS; IEA

Genes annotated directly: part of, IEA (14):
- CBX2 (chromobox 2)
- CBX4 (chromobox 4)
- CBX6 (chromobox 6)
- PCGF2 (polycomb group ring finger 2)
- PCGF6 (polycomb group ring finger 6)
- PHC1 (polyhomeotic homolog 1)
- PHC3 (polyhomeotic homolog 3)
- RING1 (ring finger protein 1)
- RNF2 (ring finger protein 2)
- RYBP (RING1 and YY1 binding protein)
- SCML2 (Scm polycomb group protein like 2)
- SUZ12 (SUZ12 polycomb repressive complex 2 subunit)
- UBAP2L (ubiquitin associated protein 2 like)
- YY1 (YY1 transcription factor)

Further genes annotated to more specific terms (17):
PHF1, EPOP, PHC2, ASXL2, SIRT1, BAP1, RBBP7, EZH1, RBBP4, EED, AEBP2, DNMT3L, PHF19, SAMD7, EZH2, HDAC2, ASXL1

Identifier: GO:0031519
Synonyms: Polycomb Group protein complex
Parent terms: is a nuclear protein-containing complex
Child terms with annotated genes: ESC/E(Z) complex (13); PRC1 complex (15); PR-DUB complex (3)
